GO term: regulation of DNA damage response, signal transduction by p53 class mediator
Species: Macaca mulatta
Database: Gene Ontology annotations
Description: Any process that modulates the frequency, rate or extent of the cascade of processes induced by the cell cycle regulator phosphoprotein p53, or an equivalent protein, in response to the detection of DNA damage.
Identifier: GO:0043516
Synonyms: regulation of p53 induced by DNA damage response
Parent terms: is a regulation of cellular response to stress; is a regulation of signal transduction by p53 class mediator
Regulates: regulates DNA damage response, signal transduction by p53 class mediator
Child terms with annotated genes: positive regulation of DNA damage response, signal transduction by p53 class mediator (13); negative regulation of DNA damage response, signal transduction by p53 class mediator (10)
Aspect: biological process
Evidence codes: IEA electronic annotation

Genes annotated directly: involved in, IEA (4):
SOX4, COPS3, SMYD2, KMT5A

Further genes annotated to more specific terms (23):
- ANKRD1 (ankyrin repeat domain 1)
- ATM (ATM serine/threonine kinase)
- ATR (ATR serine/threonine kinase)
- CD44 (CD44 molecule)
- CD74 (CD74 molecule)
- DDX5 (DEAD-box helicase 5)
- DYRK3 (dual specificity tyrosine phosphorylation regulated kinase 3)
- EEF1E1 (eukaryotic translation elongation factor 1 epsilon 1)
- ING4 (inhibitor of growth family member 4)
- KDM1A (lysine demethylase 1A)
- MARCHF7 (membrane associated ring-CH-type finger 7)
- MDM2 (MDM2 proto-oncogene)
- PLA2R1 (phospholipase A2 receptor 1)
- PSMD10 (proteasome 26S subunit, non-ATPase 10)
- PYHIN1 (pyrin and HIN domain family member 1)
- RPL26 (ribosomal protein L26)
- SIRT1 (sirtuin 1)
- SNAI1 (snail family transcriptional repressor 1)
- SNAI2 (snail family transcriptional repressor 2)
- SPRED1 (sprouty related EVH1 domain containing 1)
- SPRED2 (sprouty related EVH1 domain containing 2)
- ZNF385A (zinc finger protein 385A)
- ZNHIT1 (zinc finger HIT-type containing 1)
